Organism: Rattus norvegicus
Source: miEAA, miRWalk GO mature

microRNAs (5):
rno-miR-30a-5p, rno-miR-30b-5p, rno-miR-30c-5p, rno-miR-30d-5p, rno-miR-30e-5p

microRNA set: GO0002309 t cell proliferation involved in immune response
